microRNA set: GnRH signaling pathway
Species: Homo sapiens
Database: miEAA, KEGG mature

microRNAs (1280):
hsa-miR-5587-5p hsa-miR-759 hsa-miR-4774-5p hsa-miR-6165 hsa-miR-218-5p hsa-let-7b-5p hsa-miR-4478 hsa-miR-4753-3p hsa-miR-3151-5p hsa-miR-126-5p hsa-miR-1245b-5p hsa-miR-504-3p hsa-miR-5571-3p hsa-miR-664a-3p hsa-miR-3620-5p hsa-miR-6789-3p hsa-miR-92a-2-5p hsa-miR-125b-1-3p hsa-miR-181b-5p hsa-miR-584-5p hsa-miR-26b-5p hsa-miR-4271 hsa-miR-4508 hsa-miR-211-3p hsa-miR-5195-3p
hsa-miR-494-3p hsa-miR-1301-3p hsa-miR-607 hsa-miR-203a-5p hsa-miR-6894-5p hsa-miR-30e-5p hsa-miR-548ak hsa-miR-4692 hsa-miR-6801-5p hsa-miR-6777-3p hsa-miR-3679-3p hsa-miR-4469 hsa-miR-4481 hsa-miR-4306 hsa-miR-6738-3p hsa-miR-6872-3p hsa-miR-185-3p hsa-miR-501-3p hsa-miR-208b-3p hsa-miR-6731-5p hsa-miR-29a-3p hsa-miR-1267 hsa-miR-1251-3p hsa-miR-4482-3p hsa-miR-3926
hsa-miR-20a-5p hsa-miR-320b hsa-miR-8068 hsa-miR-4260 hsa-miR-4286 hsa-miR-944 hsa-miR-1273h-5p hsa-miR-6752-3p hsa-miR-1178-3p hsa-miR-3150b-3p hsa-miR-197-3p hsa-miR-487b-3p hsa-miR-1908-3p hsa-miR-651-5p hsa-miR-3119 hsa-miR-4755-5p hsa-miR-6866-3p hsa-miR-6856-5p hsa-miR-3927-5p hsa-miR-653-5p hsa-miR-6506-5p hsa-miR-3148 hsa-miR-3617-5p hsa-miR-7112-3p hsa-miR-4500
hsa-let-7e-5p hsa-miR-384 hsa-miR-181a-2-3p hsa-miR-519d-3p hsa-miR-548ac hsa-miR-4472 hsa-miR-4534 hsa-miR-153-5p hsa-miR-217-5p hsa-miR-4777-5p hsa-miR-302c-5p hsa-miR-671-5p hsa-miR-4284 hsa-let-7c-3p hsa-miR-143-3p hsa-miR-548g-5p hsa-miR-7155-5p hsa-miR-6090 hsa-miR-10a-5p hsa-miR-6747-5p hsa-miR-518d-5p hsa-miR-125a-3p hsa-miR-4656 hsa-miR-374a-5p hsa-miR-548w
hsa-miR-4524b-5p hsa-miR-4723-3p hsa-miR-6842-3p hsa-miR-452-3p hsa-miR-1261 hsa-miR-103a-3p hsa-miR-648 hsa-miR-3605-5p hsa-miR-6753-3p hsa-miR-492 hsa-miR-548u hsa-miR-4768-3p hsa-miR-3692-5p hsa-miR-1237-5p hsa-miR-6886-3p hsa-miR-10b-5p hsa-miR-374b-3p hsa-miR-1200 hsa-miR-1914-3p hsa-miR-342-3p hsa-miR-5193 hsa-miR-6512-3p hsa-miR-5047 hsa-miR-4639-5p hsa-miR-1226-3p
hsa-miR-193a-3p hsa-let-7g-5p hsa-miR-6812-5p hsa-miR-24-3p hsa-miR-6783-5p hsa-miR-4519 hsa-miR-888-5p hsa-miR-708-5p hsa-miR-425-3p hsa-miR-139-5p hsa-miR-6846-3p hsa-miR-6786-3p hsa-miR-6794-5p hsa-miR-4754 hsa-miR-4760-3p hsa-miR-7-1-3p hsa-miR-3180-5p hsa-miR-6751-3p hsa-miR-3139 hsa-miR-483-5p hsa-miR-4638-5p hsa-miR-548y hsa-miR-6832-3p hsa-miR-4731-3p hsa-miR-486-3p
hsa-miR-3665 hsa-miR-1234-3p hsa-miR-3194-3p hsa-miR-6742-5p hsa-miR-6516-5p hsa-miR-613 hsa-miR-6858-5p hsa-miR-302b-3p hsa-miR-4706 hsa-miR-548aw hsa-miR-624-5p hsa-let-7c-5p hsa-miR-889-3p hsa-miR-4310 hsa-miR-2116-3p hsa-miR-3922-5p hsa-miR-29b-2-5p hsa-miR-5010-5p hsa-miR-5187-5p hsa-miR-6891-5p hsa-miR-4778-3p hsa-miR-3201 hsa-miR-4490 hsa-miR-6819-5p hsa-miR-4262
hsa-miR-548f-5p hsa-miR-6499-3p hsa-miR-520a-3p hsa-miR-1299 hsa-miR-7159-3p hsa-miR-411-5p hsa-miR-18a-5p hsa-miR-224-5p hsa-miR-548an hsa-miR-423-3p hsa-miR-935 hsa-miR-769-5p hsa-miR-103b hsa-miR-6862-5p hsa-miR-4738-3p hsa-miR-3622a-3p hsa-miR-3178 hsa-miR-4686 hsa-miR-6778-5p hsa-miR-345-5p hsa-miR-3925-5p hsa-miR-1248 hsa-miR-3177-5p hsa-miR-4699-3p hsa-miR-4763-3p
hsa-miR-6838-5p hsa-miR-6871-3p hsa-miR-4666b hsa-miR-922 hsa-miR-4665-5p hsa-miR-7856-5p hsa-miR-3183 hsa-miR-1343-5p hsa-miR-507 hsa-miR-146a-3p hsa-miR-887-3p hsa-miR-3164 hsa-miR-940 hsa-miR-149-3p hsa-miR-7847-3p hsa-miR-32-5p hsa-miR-30e-3p hsa-miR-3152-5p hsa-miR-513b-5p hsa-miR-193b-5p hsa-miR-6499-5p hsa-miR-1290 hsa-miR-196b-3p hsa-miR-3160-5p hsa-miR-1226-5p
hsa-miR-4659a-3p hsa-miR-629-3p hsa-miR-410-3p hsa-miR-623 hsa-miR-145-5p hsa-miR-6817-5p hsa-miR-7156-3p hsa-miR-1185-1-3p hsa-miR-6813-5p hsa-miR-5089-3p hsa-miR-377-3p hsa-miR-548az-3p hsa-miR-185-5p hsa-miR-190b-5p hsa-miR-125a-5p hsa-miR-520e-3p hsa-miR-2110 hsa-miR-1227-5p hsa-miR-4420 hsa-miR-4488 hsa-miR-3646 hsa-miR-363-3p hsa-let-7i-5p hsa-miR-585-3p hsa-miR-99b-5p
hsa-miR-6826-3p hsa-miR-6868-3p hsa-miR-6829-3p hsa-miR-586 hsa-miR-892c-3p hsa-miR-636 hsa-miR-369-3p hsa-miR-519c-3p hsa-miR-1976 hsa-miR-214-5p hsa-miR-499b-3p hsa-miR-6832-5p hsa-miR-670-3p hsa-miR-573 hsa-miR-5703 hsa-miR-4433a-3p hsa-miR-204-5p hsa-miR-1468-3p hsa-miR-548ad-5p hsa-miR-3124-3p hsa-miR-4510 hsa-miR-4302 hsa-miR-5196-5p hsa-miR-548d-5p hsa-miR-548ag
hsa-miR-7154-3p hsa-miR-432-5p hsa-miR-6804-5p hsa-miR-128-2-5p hsa-miR-4667-3p hsa-miR-6503-5p hsa-miR-4724-5p hsa-miR-3686 hsa-miR-4280 hsa-miR-892b hsa-miR-2114-5p hsa-miR-559 hsa-miR-4531 hsa-miR-449b-3p hsa-miR-450b-5p hsa-miR-4511 hsa-miR-130a-3p hsa-miR-4253 hsa-miR-876-5p hsa-miR-4456 hsa-miR-6760-3p hsa-miR-608 hsa-miR-130b-5p hsa-miR-1-5p hsa-miR-27b-3p
hsa-miR-19a-5p hsa-miR-6870-5p hsa-miR-340-5p hsa-miR-4633-3p hsa-miR-98-3p hsa-miR-5572 hsa-miR-4646-5p hsa-miR-6786-5p hsa-miR-3189-3p hsa-miR-514b-5p hsa-miR-4270 hsa-miR-548ab hsa-miR-154-5p hsa-miR-520f-5p hsa-miR-4487 hsa-miR-4719 hsa-miR-874-3p hsa-miR-4458 hsa-miR-4314 hsa-miR-193b-3p hsa-miR-3929 hsa-let-7d-5p hsa-miR-362-3p hsa-miR-3064-3p hsa-miR-4729
hsa-miR-1227-3p hsa-miR-6838-3p hsa-miR-3127-3p hsa-miR-4498 hsa-miR-5590-5p hsa-miR-548au-5p hsa-miR-4268 hsa-miR-655-3p hsa-miR-6759-3p hsa-miR-6770-3p hsa-miR-1303 hsa-miR-4518 hsa-miR-5685 hsa-miR-6505-5p hsa-miR-4301 hsa-miR-4773 hsa-miR-4742-3p hsa-miR-1237-3p hsa-miR-6871-5p hsa-miR-5696 hsa-miR-4292 hsa-miR-1296-3p hsa-miR-519a-3p hsa-miR-543 hsa-miR-329-5p
hsa-miR-574-3p hsa-miR-6757-5p hsa-miR-615-3p hsa-miR-6718-5p hsa-miR-8485 hsa-miR-549a-3p hsa-miR-4802-3p hsa-miR-6808-3p hsa-miR-4256 hsa-miR-376b-3p hsa-miR-99a-5p hsa-miR-619-5p hsa-miR-4725-3p hsa-miR-33b-5p hsa-miR-433-3p hsa-miR-544a hsa-miR-5590-3p hsa-miR-4796-3p hsa-miR-25-3p hsa-miR-548ah-5p hsa-miR-3120-3p hsa-miR-8054 hsa-miR-4717-5p hsa-miR-138-5p hsa-miR-30d-3p
hsa-miR-5003-5p hsa-miR-4733-3p hsa-let-7g-3p hsa-miR-1277-5p hsa-miR-548t-5p hsa-miR-3192-3p hsa-miR-3190-3p hsa-miR-3672 hsa-miR-3691-5p hsa-miR-376a-3p hsa-miR-219b-5p hsa-miR-520c-5p hsa-miR-548j-5p hsa-miR-522-5p hsa-miR-5586-3p hsa-miR-372-3p hsa-miR-3152-3p hsa-miR-4688 hsa-miR-6849-3p hsa-miR-4753-5p hsa-miR-216b-5p hsa-miR-5571-5p hsa-miR-19b-1-5p hsa-miR-3916 hsa-miR-6866-5p
hsa-miR-3606-3p hsa-miR-3616-5p hsa-miR-517a-3p hsa-miR-6773-3p hsa-miR-3142 hsa-miR-8084 hsa-miR-4680-5p hsa-miR-4252 hsa-miR-1246 hsa-miR-3927-3p hsa-miR-200a-3p hsa-miR-6765-5p hsa-miR-7106-5p hsa-miR-1296-5p hsa-miR-454-3p hsa-miR-6516-3p hsa-miR-4741 hsa-miR-4425 hsa-miR-330-5p hsa-miR-6831-3p hsa-miR-519a-5p hsa-miR-20b-5p hsa-miR-4489 hsa-miR-4712-3p hsa-miR-137-3p
hsa-miR-2277-3p hsa-miR-4747-5p hsa-miR-6079 hsa-miR-548l hsa-miR-6817-3p hsa-miR-570-3p hsa-miR-491-5p hsa-miR-548c-5p hsa-miR-1255b-5p hsa-miR-6733-3p hsa-miR-548aq-3p hsa-miR-378a-3p hsa-miR-6821-5p hsa-miR-4772-5p hsa-miR-8079 hsa-miR-642b-3p hsa-miR-2115-3p hsa-miR-331-3p hsa-miR-8082 hsa-miR-6805-3p hsa-miR-3166 hsa-miR-6787-5p hsa-miR-6133 hsa-miR-1207-5p hsa-miR-30b-5p
hsa-miR-136-5p hsa-miR-548e-3p hsa-miR-1537-5p hsa-miR-4780 hsa-miR-27a-3p hsa-miR-34a-5p hsa-miR-1266-5p hsa-miR-6893-5p hsa-miR-4678 hsa-miR-6833-5p hsa-miR-4793-5p hsa-miR-6074 hsa-miR-6770-5p hsa-miR-6716-5p hsa-miR-744-3p hsa-miR-4709-3p hsa-miR-6797-5p hsa-miR-9-5p hsa-miR-191-5p hsa-miR-3136-5p hsa-miR-3140-3p hsa-miR-6791-3p hsa-miR-196b-5p hsa-miR-574-5p hsa-miR-3123
hsa-miR-4480 hsa-miR-423-5p hsa-miR-6743-5p hsa-miR-342-5p hsa-miR-6727-3p hsa-miR-188-3p hsa-miR-106a-3p hsa-miR-1233-3p hsa-miR-517c-3p hsa-miR-518e-5p hsa-miR-718 hsa-miR-3163 hsa-miR-4526 hsa-miR-6515-5p hsa-miR-761 hsa-miR-6772-3p hsa-miR-4789-5p hsa-miR-767-5p hsa-miR-660-3p hsa-miR-2276-3p hsa-miR-6881-3p hsa-miR-6792-3p hsa-miR-1909-3p hsa-miR-548am-5p hsa-miR-17-5p
hsa-miR-183-5p hsa-miR-4503 hsa-miR-548v hsa-miR-1908-5p hsa-miR-520c-3p hsa-miR-3157-5p hsa-miR-128-1-5p hsa-miR-5196-3p hsa-miR-625-5p hsa-miR-4540 hsa-miR-206 hsa-miR-4525 hsa-miR-6782-3p hsa-miR-34b-3p hsa-miR-938 hsa-miR-6877-5p hsa-miR-5006-3p hsa-miR-484 hsa-miR-4468 hsa-miR-5579-3p hsa-miR-498-5p hsa-miR-142-3p hsa-miR-6721-5p hsa-miR-5692b hsa-miR-7157-5p
hsa-miR-552-3p hsa-miR-875-3p hsa-miR-8080 hsa-miR-3938 hsa-miR-1-3p hsa-miR-466 hsa-miR-376c-3p hsa-miR-1913 hsa-miR-519c-5p hsa-miR-1470 hsa-miR-548az-5p hsa-miR-668-3p hsa-let-7f-5p hsa-miR-3662 hsa-miR-548b-3p hsa-miR-762 hsa-miR-548i hsa-miR-296-3p hsa-miR-548ar-3p hsa-miR-432-3p hsa-miR-548as-5p hsa-miR-374c-5p hsa-miR-3681-3p hsa-miR-155-5p hsa-miR-141-3p
hsa-miR-5088-3p hsa-miR-4668-5p hsa-miR-208a-3p hsa-miR-7114-5p hsa-miR-8055 hsa-miR-548aj-5p hsa-miR-3619-5p hsa-miR-20a-3p hsa-miR-3622b-5p hsa-miR-541-5p hsa-miR-5589-3p hsa-miR-216a-5p hsa-miR-513a-5p hsa-miR-1911-5p hsa-miR-5001-5p hsa-miR-4512 hsa-miR-877-5p hsa-miR-558 hsa-miR-527 hsa-miR-1324 hsa-miR-1252-3p hsa-miR-4423-5p hsa-miR-2681-5p hsa-miR-548h-5p hsa-miR-4455
hsa-miR-4711-5p hsa-miR-302c-3p hsa-miR-424-5p hsa-miR-665 hsa-miR-9-3p hsa-miR-302e hsa-miR-4769-3p hsa-miR-3147 hsa-miR-5581-5p hsa-miR-133b hsa-miR-6510-5p hsa-miR-4325 hsa-miR-450a-2-3p hsa-miR-5700 hsa-miR-544b hsa-miR-4714-5p hsa-miR-4294 hsa-miR-6785-5p hsa-miR-548a-3p hsa-miR-92a-3p hsa-miR-375-3p hsa-miR-4274 hsa-miR-205-5p hsa-miR-6763-5p hsa-miR-4453
hsa-miR-4723-5p hsa-miR-181c-5p hsa-miR-548ah-3p hsa-miR-6085 hsa-miR-367-5p hsa-miR-4795-5p hsa-miR-6129 hsa-miR-6808-5p hsa-miR-3155b hsa-miR-302f hsa-miR-1279 hsa-miR-3659 hsa-miR-6738-5p hsa-miR-7977 hsa-miR-373-3p hsa-miR-501-5p hsa-miR-3613-3p hsa-miR-7703 hsa-miR-4276 hsa-miR-130b-3p hsa-miR-1253 hsa-miR-6883-5p hsa-miR-4438 hsa-miR-6867-3p hsa-miR-7973
hsa-miR-3130-3p hsa-miR-187-3p hsa-miR-6769b-3p hsa-miR-7110-3p hsa-miR-302a-5p hsa-miR-6859-3p hsa-miR-190a-5p hsa-miR-4803 hsa-miR-6507-5p hsa-miR-6781-5p hsa-miR-1276 hsa-miR-451b hsa-miR-539-5p hsa-miR-6715a-3p hsa-miR-3614-3p hsa-miR-30a-5p hsa-miR-100-5p hsa-miR-1193 hsa-miR-1199-5p hsa-miR-6130 hsa-miR-493-3p hsa-miR-579-3p hsa-miR-6814-5p hsa-miR-4662a-3p hsa-miR-382-3p
hsa-miR-3667-3p hsa-miR-6855-5p hsa-miR-4791 hsa-miR-3149 hsa-miR-381-3p hsa-miR-7851-3p hsa-miR-300 hsa-miR-4659b-3p hsa-miR-5692c hsa-miR-4691-5p hsa-miR-766-3p hsa-miR-134-5p hsa-miR-8063 hsa-miR-6811-3p hsa-miR-4801 hsa-miR-7160-5p hsa-miR-6736-3p hsa-miR-15a-5p hsa-miR-663a hsa-miR-6127 hsa-miR-497-3p hsa-miR-638 hsa-miR-190a-3p hsa-miR-4651 hsa-miR-5682
hsa-miR-564 hsa-miR-6883-3p hsa-miR-4779 hsa-miR-6885-3p hsa-miR-6887-5p hsa-miR-520g-3p hsa-miR-6747-3p hsa-miR-4434 hsa-miR-371a-3p hsa-miR-6754-5p hsa-miR-603 hsa-miR-93-5p hsa-miR-488-5p hsa-miR-4324 hsa-miR-625-3p hsa-miR-526a-5p hsa-miR-433-5p hsa-miR-4516 hsa-miR-5194 hsa-miR-4691-3p hsa-miR-6893-3p hsa-miR-4649-3p hsa-miR-6780a-3p hsa-miR-593-5p hsa-miR-1915-5p
hsa-miR-6758-5p hsa-miR-3135b hsa-miR-1250-3p hsa-miR-18b-5p hsa-miR-2392 hsa-miR-6789-5p hsa-miR-1307-3p hsa-miR-28-5p hsa-miR-510-5p hsa-miR-654-5p hsa-miR-6755-5p hsa-miR-18b-3p hsa-miR-548x-5p hsa-miR-4762-3p hsa-miR-4696 hsa-miR-7109-3p hsa-miR-146b-5p hsa-miR-5000-5p hsa-miR-4690-3p hsa-miR-6774-5p hsa-miR-6771-5p hsa-miR-199a-3p hsa-miR-4999-5p hsa-miR-6841-3p hsa-miR-3614-5p
hsa-miR-5582-3p hsa-miR-3649 hsa-miR-122b-3p hsa-miR-4539 hsa-miR-4448 hsa-miR-1268b hsa-miR-3943 hsa-miR-6834-5p hsa-miR-216a-3p hsa-miR-3682-5p hsa-miR-502-3p hsa-miR-148a-3p hsa-miR-7158-3p hsa-miR-302a-3p hsa-miR-548f-3p hsa-miR-106a-5p hsa-miR-7161-5p hsa-miR-4486 hsa-miR-4318 hsa-miR-4643 hsa-miR-6733-5p hsa-miR-3155a hsa-miR-4279 hsa-miR-548aj-3p hsa-miR-324-5p
hsa-miR-6882-5p hsa-miR-212-3p hsa-miR-6875-5p hsa-miR-301a-3p hsa-miR-5197-3p hsa-miR-548z hsa-miR-181d-5p hsa-miR-548j-3p hsa-miR-4804-3p hsa-miR-548b-5p hsa-miR-124-3p hsa-miR-377-5p hsa-miR-4447 hsa-miR-4749-5p hsa-miR-448 hsa-miR-8073 hsa-miR-641 hsa-miR-4524a-5p hsa-miR-17-3p hsa-miR-500a-5p hsa-miR-3126-5p hsa-miR-4668-3p hsa-miR-5580-3p hsa-miR-96-3p hsa-miR-421
hsa-miR-888-3p hsa-miR-585-5p hsa-miR-149-5p hsa-miR-1225-3p hsa-miR-5093 hsa-miR-122-5p hsa-miR-6124 hsa-miR-583 hsa-miR-548s hsa-miR-548a-5p hsa-miR-2682-3p hsa-miR-1281 hsa-miR-1244 hsa-miR-449a hsa-miR-4739 hsa-miR-3192-5p hsa-miR-16-5p hsa-miR-490-5p hsa-miR-513c-5p hsa-miR-31-5p hsa-miR-6765-3p hsa-miR-6722-3p hsa-miR-2467-3p hsa-miR-4697-5p hsa-miR-5192
hsa-miR-3928-3p hsa-let-7a-2-3p hsa-miR-2276-5p hsa-miR-483-3p hsa-miR-3134 hsa-miR-3934-5p hsa-miR-192-5p hsa-miR-499a-3p hsa-miR-3153 hsa-miR-548c-3p hsa-miR-101-3p hsa-miR-3185 hsa-miR-3151-3p hsa-miR-27a-5p hsa-miR-1283 hsa-miR-133a-3p hsa-miR-365a-3p hsa-miR-186-3p hsa-miR-6757-3p hsa-miR-765 hsa-miR-514a-5p hsa-miR-4632-3p hsa-miR-196a-5p hsa-miR-664b-3p hsa-miR-5589-5p
hsa-miR-6798-5p hsa-miR-215-5p hsa-miR-6892-3p hsa-miR-889-5p hsa-miR-143-5p hsa-miR-3671 hsa-miR-1182 hsa-miR-181a-5p hsa-miR-4704-5p hsa-miR-6829-5p hsa-miR-548x-3p hsa-miR-518a-5p hsa-miR-19b-3p hsa-miR-4474-3p hsa-miR-589-3p hsa-miR-326 hsa-miR-26a-1-3p hsa-miR-6857-5p hsa-miR-4703-3p hsa-miR-1183 hsa-miR-548ai hsa-miR-129-5p hsa-miR-548o-5p hsa-miR-3692-3p hsa-miR-7111-5p
hsa-miR-3129-5p hsa-miR-1587 hsa-miR-6799-5p hsa-miR-4297 hsa-miR-873-3p hsa-miR-4467 hsa-miR-548e-5p hsa-miR-524-5p hsa-miR-3156-3p hsa-miR-6778-3p hsa-miR-3650 hsa-miR-548d-3p hsa-miR-302d-3p hsa-miR-939-3p hsa-miR-550a-3p hsa-miR-199b-3p hsa-miR-6746-5p hsa-miR-4664-5p hsa-miR-4295 hsa-miR-1321 hsa-miR-195-5p hsa-miR-520a-5p hsa-miR-5698 hsa-miR-4650-5p hsa-miR-891b
hsa-miR-3978 hsa-miR-513a-3p hsa-miR-1304-5p hsa-miR-33a-5p hsa-miR-598-3p hsa-miR-1178-5p hsa-miR-5190 hsa-miR-4736 hsa-miR-4663 hsa-miR-567 hsa-miR-30a-3p hsa-miR-4689 hsa-miR-6845-5p hsa-miR-335-5p hsa-miR-1255a hsa-miR-4304 hsa-miR-4732-5p hsa-miR-98-5p hsa-miR-4639-3p hsa-miR-4722-3p hsa-miR-6846-5p hsa-miR-184 hsa-miR-3658 hsa-miR-4761-5p hsa-miR-221-3p
hsa-miR-1268a hsa-miR-6884-5p hsa-miR-297 hsa-miR-2113 hsa-miR-4287 hsa-miR-496 hsa-miR-5001-3p hsa-miR-4660 hsa-miR-135a-5p hsa-miR-412-3p hsa-miR-3184-5p hsa-miR-6859-5p hsa-miR-875-5p hsa-miR-3150a-3p hsa-miR-1245a hsa-miR-7107-5p hsa-miR-6073 hsa-miR-449c-5p hsa-miR-425-5p hsa-miR-6501-5p hsa-miR-7853-5p hsa-miR-6827-5p hsa-miR-2861 hsa-miR-6132 hsa-miR-188-5p
hsa-miR-499a-5p hsa-miR-6769a-3p hsa-miR-330-3p hsa-miR-199a-5p hsa-miR-4782-5p hsa-miR-4257 hsa-miR-198 hsa-miR-367-3p hsa-miR-542-3p hsa-miR-4283 hsa-miR-93-3p hsa-miR-6728-5p hsa-miR-22-3p hsa-miR-329-3p hsa-miR-4261 hsa-miR-1249-5p hsa-miR-634 hsa-miR-5011-5p hsa-miR-526b-3p hsa-miR-107 hsa-miR-6867-5p hsa-miR-548av-3p hsa-miR-4436b-5p hsa-miR-212-5p hsa-miR-204-3p
hsa-miR-382-5p hsa-miR-320a-3p hsa-miR-323a-3p hsa-miR-3173-3p hsa-miR-29b-3p hsa-miR-216b-3p hsa-miR-3674 hsa-miR-21-5p hsa-miR-4676-3p hsa-miR-548ay-5p hsa-miR-744-5p hsa-miR-6741-3p hsa-miR-4644 hsa-miR-548ar-5p hsa-miR-335-3p hsa-miR-4441 hsa-miR-186-5p hsa-miR-23b-3p hsa-miR-1972 hsa-miR-548h-3p hsa-miR-219a-5p hsa-miR-200b-3p hsa-miR-3924 hsa-miR-4527 hsa-miR-3919
hsa-miR-3666 hsa-miR-1228-3p hsa-miR-4778-5p hsa-miR-26a-5p hsa-miR-4708-5p hsa-miR-570-5p hsa-miR-6756-3p hsa-miR-4659a-5p hsa-miR-124-5p hsa-miR-6769a-5p hsa-miR-371b-3p hsa-miR-2278 hsa-miR-548ae-3p hsa-miR-4282 hsa-miR-3936 hsa-miR-4300 hsa-miR-429 hsa-miR-3911 hsa-miR-4642 hsa-miR-502-5p hsa-miR-542-5p hsa-miR-224-3p hsa-miR-133a-5p hsa-miR-5094 hsa-miR-6128
hsa-miR-619-3p hsa-miR-4716-3p hsa-miR-378g hsa-miR-541-3p hsa-miR-3175 hsa-miR-6856-3p hsa-miR-6869-5p hsa-miR-7111-3p hsa-miR-519b-5p hsa-miR-6890-3p hsa-miR-8060 hsa-miR-4789-3p hsa-miR-4731-5p hsa-miR-10a-3p hsa-miR-590-3p hsa-miR-4649-5p hsa-miR-643 hsa-miR-105-5p hsa-miR-8085 hsa-miR-5588-3p hsa-miR-3660 hsa-miR-146a-5p hsa-miR-497-5p hsa-miR-5582-5p hsa-miR-493-5p
hsa-miR-6864-3p hsa-miR-548aq-5p hsa-miR-4774-3p hsa-miR-633 hsa-miR-454-5p hsa-miR-1199-3p hsa-miR-5585-3p hsa-miR-4756-3p hsa-miR-505-3p hsa-miR-6780b-3p hsa-miR-106b-5p hsa-let-7a-5p hsa-miR-6828-5p hsa-miR-6873-5p hsa-miR-4524b-3p hsa-miR-3680-3p hsa-miR-520g-5p hsa-miR-520b-3p hsa-miR-516b-5p hsa-miR-4755-3p hsa-miR-7-5p hsa-miR-642a-5p hsa-miR-9500 hsa-miR-4635 hsa-miR-215-3p
hsa-miR-4530 hsa-miR-6836-3p hsa-miR-523-5p hsa-miR-18a-3p hsa-miR-4328 hsa-miR-219b-3p hsa-miR-2052 hsa-miR-4514 hsa-miR-1288-5p hsa-miR-595 hsa-miR-4715-3p hsa-miR-3125 hsa-miR-6720-5p hsa-miR-4799-5p hsa-miR-181b-3p hsa-miR-6077 hsa-miR-19b-2-5p hsa-miR-152-3p hsa-miR-505-5p hsa-miR-548bb-3p hsa-miR-545-3p hsa-miR-3691-3p hsa-miR-7107-3p hsa-miR-877-3p hsa-miR-1185-2-3p
hsa-miR-4795-3p hsa-miR-3137 hsa-miR-3664-3p hsa-miR-4713-5p hsa-miR-150-5p hsa-miR-764 hsa-miR-4704-3p hsa-miR-1305 hsa-miR-520f-3p hsa-miR-500b-3p hsa-miR-1275 hsa-miR-126-3p hsa-miR-495-5p hsa-miR-144-3p hsa-miR-5691 hsa-miR-4756-5p hsa-miR-4671-3p hsa-miR-7152-3p hsa-miR-5002-5p hsa-miR-4693-3p hsa-miR-223-5p hsa-miR-4735-3p hsa-miR-211-5p hsa-miR-550b-2-5p hsa-miR-6875-3p
hsa-miR-4728-5p hsa-miR-760 hsa-miR-4538 hsa-miR-1257 hsa-miR-4776-3p hsa-miR-15b-5p hsa-miR-6791-5p hsa-miR-4537 hsa-miR-4796-5p hsa-miR-4718 hsa-miR-324-3p hsa-miR-4254 hsa-miR-548ap-5p hsa-miR-548ae-5p hsa-miR-5683 hsa-miR-4698 hsa-miR-125b-5p hsa-miR-6769b-5p hsa-miR-4428 hsa-miR-200c-3p hsa-miR-548am-3p hsa-miR-1208 hsa-miR-4291 hsa-miR-1207-3p hsa-miR-7113-3p
hsa-miR-4430 hsa-miR-6845-3p hsa-miR-6514-3p hsa-miR-513c-3p hsa-miR-4727-5p hsa-miR-920 hsa-miR-520d-3p hsa-miR-627-3p hsa-miR-3609 hsa-miR-3688-3p hsa-miR-548av-5p hsa-miR-1827 hsa-miR-8076 hsa-miR-3167 hsa-miR-128-3p hsa-miR-142-5p hsa-miR-181b-2-3p hsa-miR-3170 hsa-miR-6831-5p hsa-miR-5693 hsa-miR-4451 hsa-miR-140-3p hsa-miR-6820-3p hsa-miR-4685-3p hsa-miR-338-3p
hsa-miR-6809-3p hsa-miR-4761-3p hsa-miR-4735-5p hsa-miR-3690 hsa-miR-548k hsa-miR-6737-5p hsa-miR-3944-5p hsa-miR-6853-5p hsa-miR-5591-5p hsa-miR-4743-5p hsa-miR-5706 hsa-miR-4770 hsa-miR-370-3p hsa-miR-6781-3p hsa-miR-487a-3p hsa-miR-182-5p hsa-miR-4772-3p hsa-miR-5004-5p hsa-miR-635 hsa-miR-30c-5p hsa-miR-548bb-5p hsa-miR-6734-3p hsa-miR-616-3p hsa-miR-34c-5p hsa-miR-3190-5p
hsa-miR-7855-5p hsa-miR-943 hsa-miR-3121-5p hsa-miR-2054 hsa-miR-30d-5p hsa-miR-5010-3p hsa-miR-3941 hsa-miR-1238-3p hsa-miR-642a-3p hsa-miR-451a hsa-miR-939-5p hsa-miR-328-5p hsa-miR-4675 hsa-miR-148b-3p hsa-miR-6818-3p hsa-miR-557 hsa-miR-616-5p hsa-miR-194-5p hsa-miR-6825-5p hsa-miR-3652 hsa-miR-6847-3p hsa-miR-3914 hsa-miR-4454 hsa-miR-6760-5p hsa-miR-4783-5p
hsa-miR-622 hsa-miR-373-5p hsa-miR-301b-3p hsa-miR-548ba hsa-miR-3177-3p hsa-miR-4720-3p hsa-miR-6795-5p hsa-miR-6848-5p hsa-miR-214-3p hsa-miR-96-5p hsa-miR-511-3p hsa-let-7f-2-3p hsa-miR-890 hsa-miR-452-5p hsa-miR-6792-5p hsa-miR-525-5p hsa-miR-6810-5p hsa-miR-509-3p hsa-miR-6734-5p hsa-miR-455-3p hsa-miR-92b-3p hsa-miR-873-5p hsa-miR-6081 hsa-miR-4695-5p hsa-miR-4762-5p
hsa-miR-485-5p hsa-miR-7154-5p hsa-miR-647 hsa-miR-6726-5p hsa-miR-4745-5p hsa-miR-8062 hsa-miR-6879-3p hsa-miR-4311 hsa-miR-4505 hsa-miR-4659b-5p hsa-miR-6729-5p hsa-miR-154-3p hsa-miR-654-3p hsa-miR-3915 hsa-miR-518f-5p hsa-miR-1271-5p hsa-miR-3616-3p hsa-miR-6888-5p hsa-miR-4439 hsa-miR-3157-3p hsa-miR-6749-3p hsa-miR-4784 hsa-miR-5690 hsa-miR-642b-5p hsa-miR-3622b-3p
hsa-miR-371b-5p hsa-miR-3143 hsa-miR-4492 hsa-miR-203a-3p hsa-miR-132-3p hsa-miR-519b-3p hsa-miR-374b-5p hsa-miR-6835-3p hsa-miR-532-3p hsa-miR-383-5p hsa-miR-221-5p hsa-miR-21-3p hsa-miR-29c-3p hsa-miR-19a-3p hsa-miR-3135a hsa-miR-6762-5p hsa-miR-4299 hsa-miR-4775 hsa-miR-522-3p hsa-miR-6500-5p hsa-miR-3934-3p hsa-miR-4524a-3p hsa-miR-6739-5p hsa-miR-6088 hsa-miR-5787
hsa-miR-6836-5p hsa-miR-4695-3p hsa-miR-6873-3p hsa-miR-6780b-5p hsa-miR-203b-5p
